Organism: Mus musculus
Source: miEAA, GO Annotations indirect mature

microRNAs (9):
- mmu-miR-1195
- mmu-miR-1199-5p
- mmu-miR-149-5p
- mmu-miR-1896
- mmu-miR-298-5p
- mmu-miR-3089-5p
- mmu-miR-5135
- mmu-miR-665-3p
- mmu-miR-709

microRNA set: nucleoplasmic periphery of the nuclear pore complex (GO:1990826)
